Organism: Homo sapiens
Source: miEAA, GO Annotations indirect mature

microRNAs (18):
hsa-miR-4768-5p, hsa-miR-4282, hsa-miR-323a-3p, hsa-miR-6833-3p, hsa-miR-6873-3p, hsa-miR-335-5p, hsa-miR-342-3p, hsa-miR-4789-3p, hsa-miR-4775, hsa-miR-8485, hsa-miR-7702, hsa-miR-6817-3p, hsa-miR-4524b-3p, hsa-miR-5571-5p, hsa-miR-7110-3p, hsa-miR-590-3p, hsa-miR-377-3p, hsa-miR-124-3p

microRNA set: plasma lipoprotein particle oxidation (GO:0034441)
